Set: the prc2 complex sets long-term gene silencing through modification of histone tails
Species: Homo sapiens
Database: Harmonizome dataset Biocarta Pathways
Link: http://cgap.nci.nih.gov/Pathways/BioCarta/h_prc2Pathway
Set type: pathway
Association: protein-pathway associations from curated pathways
Measurement: association by literature curation

Genes (14):
BMI1, CBX4, EED, EZH2, H3-3A, H3-3B, HDAC1, HDAC2, PHC1, RBBP4, RBBP7, RING1, SUZ12, YY1
